production of siRNA involved in RNA interference (GO:0030422)
Caenorhabditis elegans, WormEnrichr library GO Biological Process 2018

Set type: genes annotated to a Gene Ontology biological process

Genes (17):
dcr-1 drh-3 drsh-1 ego-1 ergo-1 eri-7 henn-1 mut-16 nyn-2 rde-1 rde-12 rde-4 rde-8 rrf-1 rrf-2 rrf-3 T23G4.2
